Organism: Homo sapiens
Source: miEAA, miRPathDB GO Cellular component mature

microRNAs (1):
hsa-miR-215-5p

microRNA set: MIS12/MIND type complex
